Relations of Homo sapiens FABP1 in curated interaction databases, through Pathway Commons

FABP1 interacts with EPHA4 (IntAct/BioGRID) [PMID 28514442, 33961781]; FLNA (IntAct/BioGRID) [PMID 25416956, 25910212]; GNPNAT1 (IntAct/BioGRID) [PMID 28514442, 33961781]; GRB2 (IntAct/BioGRID) [PMID 18230642, 18624398]; HDLBP (BioGRID) [PMID 36244648]; MLXIPL (BioGRID) [PMID 34461288]; NME2P1 (BioGRID) [PMID 33961781]; PPARA (BioGRID/HPRD) [PMID 11226238]; PPARG (BioGRID/HPRD) [PMID 11226238]; RAF1 (BioGRID) [PMID 36244648]; SNTA1 (BioGRID) [PMID 15123239]; STXBP5L (BioGRID) [PMID 25002582]; ZRANB1 (BioGRID) [PMID 35944360].